# TLX1 (T cell leukemia homeobox 1)

Organism: Homo sapiens
Source: ChEA3 tissue library, ovary
Content: genes co-expressed with the factor in samples of this tissue

Co-expressed genes (300):
TCF3P1 RP3-400B16.2 MRM3P1 PARD6G CIMIP4 AKR1B1P8 RP11-141C7.3 SPDYE13 MESTP1 RP11-93I21.2 KRTAP1-4 RP1-228H13.2 EVA1C AC010642.2 GGT3P AC138649.1 RP1-130G2.1 RNF151 RP1-20N18.10 HTR6 SLC29A4P1 FAM209A AC010646.3 TMEM190 FLT4
GARIN1B CYP4F32P TUBA3D RP1-161N10.1 GRPEL2P3 ARNT TLR12P CRHBP RP11-444C12.1 DAND5 ZBED1P1 HSD17B3 RP11-109L13.1 ERHP2 PBX4 OR52E3P ESPNP HSPA2 CYP11B2 PLXNA3 RP11-430H12.2 CYP2R1 SLC46A1 RP11-56P9.5 CXorf51A
RP11-727F15.14 OR2A4 ISOC2 RP11-395P16.1 GSTM5 KCNJ18 AVPR1B RPL19P14 RP11-457M11.6 ZNF223 STK11IP CAMK2A HACE1 PRKCD DNAI7 SSH3 DNAJC19P1 CALHM1 TNFSF12-TNFSF13 RP11-321N4.5 OR2W3 RP11-206L10.8 RP11-195F19.5 USP17L15 OR2AE1
TPM3P6 ZMAT3 DDX3P1 OR7E5P KCNQ4 SLC16A7 XXBAC-BPG32J3.22 CTC-518B2.8 RP11-505O17.1 SLC6A16 SCFD2 SPATA31B1P RPSAP65 ANKRD35 POM121L7P LRIT1 SUB1P3 OR7E22P AC022210.2 C19orf44 BTNL2 REXO1L12P THUMPD2 C3orf80 SLC8A2
CLDN23 CNOT11 LLNLF-176F2.1 RP11-175B9.2 RP11-184C23.4 ACD RP11-144M17.1 RPL36P20 ZBTB7C LRRC10 IL10RB CNR2 PTCHD3P3 KRT8P37 NSRP1P1 OR10J7P ABCD1P5 RP3-461F17.2 ZNF575 CBFA2T2 OR2B8 TMEM174 PRDX2P4 SLC7A3 MSLNL
ANKRD11 RP11-39H3.1 KRT8P34 GRM1 LHFPL6 GXYLT1P2 AC009237.8 DRC12 IZUMO1R RP11-481A20.8 RP11-435F17.3 OR7E23P C10orf120 LRFN1 RP11-551L14.8 WIPI2 RP11-151G12.2 LAG3 PILRB CD180 GRPEL2P1 OR51S1 FDPSP5 RP11-1J11.1 EEF1DP3
DCST1 CA4 RP11-1348G14.1 PCCA RP11-274B21.1 FAM76B RP11-51E20.1 AC062016.2 AC019084.7 KBTBD11-OT1 KB-1592A4.16 AC015688.3 CTD-2224J9.8 C18ORF21 FZD2 OR7E104P FTMT RP11-401L13.4 CTC-498M16.3 RP11-65J3.6 BLNK SYNE3 SLC27A3 RPL31P20 DMPK
RP11-312A15.1 PGAM4P1 INPP5D NTF4 INPP5J SACK1E WNK2 DNM2 CSAD CLEC18C SMAGP NDOR1 RAB3A RP11-574E24.3 SENP1 ABCB9 POM121L14P NCAPD3 TMEM151B TTLL8 MRPL35P1 CTD-2554C21.1 SLC30A10 ITGB3BP NEDD1
SH3GL1P2 TMEM240 C19orf84 RGS3 CACNA1E CEP72 NOVA2 SDHAP3 OR7E122P RP11-726G23.10 UQCRHP4 TRAF3 TNS1 OR2A5 CHST1 TEX47 RPS3AP54 GUSBP9 NANOGP2 ZNF510 AC245100.1 GMEB2 DONSON RP11-216N14.5 PRR5L
RP3-497J21.1 ARHGDIB PSPC1P1 NPAS3 SPDEF HS3ST2 RPL24P8 ZNF83 THAP11 PHACTR1 SLC22A20P PACSIN1 ELOA2 RP11-1109M24.13 CD7 Z97634.3 RSRP1 WARS1P1 RNF183 RANGRF RP11-963H1.1 CHRNB1 IGLV6-57 VGLL3 PLA2G4E
RPL12P9 VAMP4 NDUFA3 TRPV2 ZNF445 SEPTIN4 MS4A2 FAM90A2P KIAA0930 RP11-229P13.2 NOXO1 PRRX2 ENPP7P9 LRRC77P GSTA11P AC241585.1 BMP2K TMTC2 ST13P16 KRTAP5-1 CSF1R KRT8P51 MDH1B RP11-95I19.1 LCAT
CACNA1B H1-8 TSSC4 SCARA5 RP1-292B18.1 TUBAL3 IGHMBP2 ABCF3 RP11-462L8.2 RP11-403P17.5 RASSF7 OTUB1 CTBP2 TMEM54 RP11-494K3.2 AK7 MAPK11 AURKB SMAD4 ONECUT3 TFAP4 LRRC3 AQP6 SMG7 RASA4
